ACUTE INSULIN RESPONSE
Homo sapiens, Enrichr library GWAS Catalog 2025

Set type: genes mapped to variants associated with a trait
Resource: https://www.ebi.ac.uk/gwas

Genes (9):
- ARAP1 (ArfGAP with RhoGAP domain, ankyrin repeat and PH domain 1)
- CDKAL1 (CDKAL1 threonylcarbamoyladenosine tRNA methylthiotransferase)
- CHST1 (carbohydrate sulfotransferase 1)
- HNF1A (HNF1 homeobox A)
- IGF2BP2 (insulin like growth factor 2 mRNA binding protein 2)
- MTNR1B (melatonin receptor 1B)
- PDX1 (pancreatic and duodenal homeobox 1)
- REG3G (regenerating family member 3 gamma)
- STARD10 (StAR related lipid transfer domain containing 10)
